Kinase: PDGFRB (platelet derived growth factor receptor beta)
Organism: Homo sapiens
Source: KEA3, PhosD.All library
Content: substrates predicted by PhosD

Predicted substrates (287):
ABI1, ABL1, ABL2, AKT1, AMPH, ARAF, ARHGAP26, ARHGAP32, ARHGAP33, ASAP1, ASAP2, ATR, AXL, BCAR1, BIN1, BMX, BTK, BTLA, CBL, CBLB, CBLC, CD19, CD2, CD226, CD244,
CD274, CD2AP, CD33, CD3G, CD48, CD79A, CD79B, CD84, CDK1, CDK5, CDK7, CDKL5, CEACAM1, CEACAM3, CHD7, CHUK, CNTFR, CNTN1, CRK, CRKL, CSF1R, CSF2RB, CSK, CSNK1G2, CSNK2A1,
CTTN, DAG1, DAPP1, DCC, DDR1, DDR2, DLG4, DNMT1, DOCK1, DOCK3, DUSP15, EFS, EGFR, EIF2AK2, EPB41L3, EPHA2, EPHA3, EPHA4, EPHA8, EPHB2, EPHB3, EPOR, EPS8, EPS8L2, ERBB2,
ERBB3, ERBB4, EZH2, EZR, F13A1, FARP2, FCGR2A, FCGR2B, FCGR2C, FCRL3, FGFR1, FGFR2, FGR, FLNA, FLNC, FLT1, FLT4, FN1, FRK, FYB1, FYN, GHR, GRAP, GRB10, GRB14,
GRB2, GRB7, GRK2, GSK3B, GUCY2C, GUCY2D, HCK, HLA-A, HLA-B, HNF1A, HOXC8, IFNAR1, IFNGR1, IGF1R, IKBKB, IL2RB, IL3RA, IL4R, IL6R, IL6ST, IL7R, INPP5D, INPPL1, INSR, ITGB4,
ITK, JAK1, JAK2, KDM1A, KDR, KIR2DL1, KIT, LCK, LCP2, LEPR, LIFR, LRRK1, LRRK2, LY9, LYN, MAG, MAP3K4, MAP3K5, MAP4K1, MAP4K5, MAPK15, MAPK3, MATK, MCAM, MET,
MOS, MPIG6B, MPL, MPZL1, MST1R, MTA1, MTA2, MYLK, NCAM1, NCK1, NCK2, NCKIPSD, NEB, NEDD9, NEK8, NEO1, NFASC, NKX2-1, NPHS1, NTRK1, NTRK2, ORC1, OSTF1, PAK2, PALLD,
PAX3, PAX7, PDGFRA, PDGFRB, PDPK1, PECAM1, PIK3C2B, PIK3CA, PIK3CG, PIK3R1, PIK3R2, PIK3R3, PILRA, PLCG1, PLCG2, PRKACA, PRKCA, PRKCB, PRKCD, PRKCE, PRKCH, PRKCI, PRKCQ, PRKCZ, PRKD1,
PTK2, PTK2B, PTPN1, PTPN11, PTPN12, PTPN18, PTPN2, PTPN21, PTPN22, PTPN23, PTPN4, PTPN5, PTPN6, PTPRA, PTPRB, PTPRE, PTPRF, PTPRG, PTPRJ, PTPRK, PTPRO, PTPRR, PTPRZ1, RAF1, RASA1,
RET, RIN3, ROR1, ROS1, RPS6KB1, RPS6KB2, SEMA7A, SH2B2, SH2D1A, SH2D3C, SH3BP2, SH3GLB1, SH3KBP1, SH3PXD2A, SHANK2, SHANK3, SHB, SHC1, SIGLEC11, SIGLEC12, SIGLEC7, SIRPA, SIX3, SKAP1, SKAP2,
SLA, SLAMF1, SLAMF6, SMARCC1, SOCS1, SOCS2, SORBS1, SPTAN1, SRC, SRPK1, STAP2, STAT1, STAT3, STAT5A, STAT5B, STAT6, SYK, TBK1, TEK, TGM2, THY1, TIE1, TLN1, TNK2, TNS3,
TREML1, TRIP10, TXK, TYK2, TYRO3, VAV1, VAV2, VAV3, VCAM1, YES1, ZAP70, ZEB2
